Organism: Homo sapiens
Source: Harmonizome dataset GO Biological Process Annotations 2015
Set type: biological process

Genes (113):
IQGAP1, PPP1R16B, PDE4D, CDC42, C1GALT1, BMP4, SFN, RAPGEF1, SMO, BMP15, F2RL1, EZR, TFAP2C, KLF5, LRTOMT, SOX8, HAPLN2, SIDT2, WNT7B, FRS2, ARID4B, BMP6, BCL11B, SHROOM3, SPDEF,
ESR1, CDH1, MAGI2, WNT5A, RAB1A, SLC4A5, NKX2-2, B4GALT1, IFT74, RAPGEF6, TP63, NUP210L, NKX3-2, GPX1, PDE2A, RDX, ACTA2, SOX18, LAMB2, MYO1E, TMC1, BFSP2, SOX9, PAX6, RAP1A,
ONECUT2, RAPGEF2, FGFR3, DICER1, NPHS2, F11R, MYADM, RAB13, TJP2, INSM1, NPHS1, WNT5B, YIPF6, FOXJ1, E2F4, TFAP2A, RAP2C, HYDIN, SMARCA4, VIM, SDC1, TJP1, CCM2, FGFR2, MARVELD2,
RARG, KDF1, FNDC3A, GSTM3, ONECUT1, PDPK1, ICAM1, FGFR1, RAB1B, AKAP9, TIGAR, HSD17B4, RARA, ARID4A, NTRK1, RAP2B, ROS1, PODXL, MSN, WNT7A, PDGFB, RAPGEF3, BFSP1, NOTCH1, VEZF1,
AFDN, SLC9A4, RAP1B, AGT, SOX3, DMRT1, BMP5, FOXC2, PRDM1, RARB, CDK6, ATRX, SLC4A7

Gene set: epithelial cell development
The process whose specific outcome is the progression of an epithelial cell over time, from its formation to the mature structure. An epithelial cell is a cell usually found in a two-dimensional sheet with a free surface. (Gene Ontology, GO_0002064)
Link: http://amigo.geneontology.org/amigo/term/GO:0002064
